# 4-alpha-glucanotransferase activity

Organism: Xenopus tropicalis
Source: Gene Ontology annotations
Aspect: molecular function
Evidence codes: IBA biological aspect of ancestor; IEA electronic annotation

Catalysis of the transfer of a segment of a (1->4)-alpha-D-glucan to a new 4-position in an acceptor, which may be glucose or (1->4)-alpha-D-glucan.

Genes annotated directly (1):
- agl (amylo-alpha-1,6-glucosidase and 4-alpha-glucanotransferase): enables, IEA; IBA

Identifier: GO:0004134
Parent terms: is a hexosyltransferase activity
